Organism: Mus musculus
Source: MSigDB 2026.2.Mm, Mammalian Phenotype Ontology

Members (9):
Arsb, Cyp26b1, Efnb2, Galnt1, Ntrk3, Slc6a4, Smad6, Tgfb2, Zfpm2

Set: MP_HEART_VALVE_HYPERPLASIA
increase in the number of normal cells in normal arrangement in any of the heart valves, typically resulting in increased size
Exact source: MP:0003958
